microRNA set: acyl-CoA dehydrogenase activity (GO:0003995)
Species: Homo sapiens
Database: miEAA, GO Annotations indirect mature

microRNAs (44):
- hsa-miR-1-3p
- hsa-miR-106b-5p
- hsa-miR-1233-5p
- hsa-miR-124-3p
- hsa-miR-1245b-3p
- hsa-miR-128-3p
- hsa-miR-17-5p
- hsa-miR-192-5p
- hsa-miR-20a-5p
- hsa-miR-20b-5p
- hsa-miR-215-5p
- hsa-miR-26b-5p
- hsa-miR-299-3p
- hsa-miR-31-3p
- hsa-miR-3153
- hsa-miR-3180-5p
- hsa-miR-3664-5p
- hsa-miR-3942-3p
- hsa-miR-4293
- hsa-miR-432-3p
- hsa-miR-4522
- hsa-miR-4524b-3p
- hsa-miR-4648
- hsa-miR-4654
- hsa-miR-4662a-3p
- hsa-miR-4662a-5p
- hsa-miR-4668-5p
- hsa-miR-4769-5p
- hsa-miR-484
- hsa-miR-5100
- hsa-miR-519d-3p
- hsa-miR-520a-5p
- hsa-miR-525-5p
- hsa-miR-532-5p
- hsa-miR-561-3p
- hsa-miR-615-3p
- hsa-miR-628-5p
- hsa-miR-6733-5p
- hsa-miR-6739-5p
- hsa-miR-6778-5p
- hsa-miR-9-5p
- hsa-miR-92a-3p
- hsa-miR-93-5p
- hsa-miR-98-5p
